positive regulation of autophagy (GO:0010508)
Drosophila melanogaster, FlyEnrichr library GO Biological Process GeneRIF Predicted zscore

Set type: genes predicted for the term from their co-expression with genes already linked to it

Genes (61):
asp Bap170 bin3 BRWD3 Chd1 cmet cnk Dcr-1 dx E(bx) east enok Ge-1 Girdin H hang hop hyd Ino80 kto mask mei-41 Mi-2 mld mop
msk msps Mgtor mus101 nej Nup153 Nup154 Nup214 Nup358 Nup98-96 osa pcm pds5 Polr2A POSH pps Ranbp21 RhoGEF2 rictor rig Rme-8 rno rod Rok sktl
SMC1 Sos Spc105R Su(z)12 Sym tefu Top3alpha trr Uba1 wge woc
